Galactosemia II (GALK)
Rattus norvegicus, SMPDB, Enrichment Map gene sets

Identifier: SMP0000495
Note: members projected from human orthologs

Genes (8):
- Ugdh (UDP-glucose 6-dehydrogenase)
- Galk1 (galactokinase 1)
- Pgm1 (phosphoglucomutase 1)
- Ugp2 (UDP-glucose pyrophosphorylase 2)
- Gale (UDP-galactose-4-epimerase)
- Uxs1 (UDP-glucuronate decarboxylase 1)
- Gck (glucokinase)
- Galt (galactose-1-phosphate uridylyltransferase)
